# nhr-49 (NR LBD domain-containing protein;Nuclear hormone receptor family member nhr-49) (part 1 of 3)

Organism: Caenorhabditis elegans
Source: TF2DNA, genes with a predicted binding site upstream

Predicted targets (7202):
B0495.9 str-225 bmy-1 ssp-10 nhr-158 npr-32 K07A1.5 F44D12.16 acdh-7 ncs-7 ins-38 tag-272 F32H2.12 haly-1 F35C8.5 spe-44 ZK546.19 wago-5 rmh-1 nhr-183 ZK285.2 M6.11 nhr-253 twk-5 wht-6
gln-6 srbc-58 T28A8.4 F37C12.21 str-158 gakh-1 nhr-248 W08F4.10 C08F8.6 C05B5.17 mnk-1 F40E12.1 spp-6 ocr-2 sri-11 npr-13 M163.8 C47G2.3 M02A10.1 flh-2 F59B10.4 zhit-1 sfxn-1.1 F21H7.5 srr-8
K07H8.12 dmsr-10 twk-2 acbp-1 sel-9 R13A5.7 chil-16 lys-1 F56C11.5 W08E12.4 nhr-64 sec-61.G T12D8.10 sri-12 F47B10.6 srx-130 E01G4.6 oct-2 zipt-16 Y57G11C.499 pbo-5 srx-101 lgc-46 srh-213 cyn-4
sorf-2 tam-1 F36A2.12 puf-4 nhr-72 C14B1.7 ugt-25 sra-39 cec-4 ZC581.7 nrde-3 C01G10.6 twk-6 wdr-31 AC8.4 C18D4.6 ciao-2B C48B6.4 nssp-1 klf-3 scc-1 21ur-11407 oxi-1 R11F4.2 str-55
Y69A2AL.2 tsen-2 fozi-1 Y41C4A.18 K08E7.5 set-18 Y75B8A.37 F52C6.14 W02D7.11 C08G9.1 T11F8.2 gon-4 R148.5 hmg-12 rbf-1 szy-4 nspe-8 K06A9.2 B0261.8 srv-7 C55A1.4 C38D9.2 R09E10.8 clec-19 Y41C4A.11
F47F2.3 dnc-6 F23B12.4 acly-2 F08F1.3 gld-2 unc-24 mcm-3 irld-22 C36C9.4 acr-25 ZK380.5 grsp-2 fbxl-3 exp-2 K03D3.5 dnj-14 twk-44 F21D5.6 ncs-2 C41D11.3 srx-66 Y51F10.7 sre-44 sra-38
W06D11.5 nssp-2 stc-1 skr-15 spp-18 clec-112 M05D6.3 CC8.2 hsp-16.48 math-46 pals-10 B0563.9 his-20 C17H11.6 K02E10.6 ZC204.17 lim-4 F17B5.1 ZK418.2 ZK1127.4 nhr-43 Y102E9.3 irld-12 str-183 ncx-10
C55C3.1 F11A10.5 bath-46 fbxb-49 C28H8.7 ntr-1 ttr-52 W06G6.17 F53F4.15 F55C9.14 C47A4.5 rpl-23A.1 Y106G6D.1 F32E10.5 Y110A7A.9 DY3.8 Y82E9BL.6 D1079.1 T13C5.7 ndub-5 pph-4.1 C18A11.6 chst-1 F46E10.2 B0563.5
B0395.3 eif-2D M01B2.8 cutl-29 sdz-2 fox-1 T04F8.9 ttr-44 npp-10 set-15 ogt-1 ZK783.6 flh-3 T02E9.5 srv-4 vha-7 Y73B6BL.27 R09H10.3 srb-3 gtnt-27 rmd-2 F26D2.15 che-2 slc-25A18.1 amt-1
irld-46 srh-73 pcp-2 C13A2.9 C45G9.4 igcm-2 F28H6.4 fbxc-2 gegf-1 cutl-27 cyp-29A3 srw-33 bus-19 col-34 rpl-36 hrde-1 T16G1.7 gst-10 B0205.13 nlp-24 edc-3 tag-353 C46G7.5 F52G2.3 srbc-67
W04A8.1 K06A9.3 sra-27 dnj-19 F33H12.1 K08C9.6 F46F5.8 F36A2.7 F27E5.5 F21D5.5 Y17D7B.4 rpb-9 K09E3.4 duo-3 F14D7.2 K01A6.4 cth-2 angl-1 T24H7.2 kat-1 btb-3 Y102E9.5 ero-1 kxd-1 F40G12.11
F12F6.2 B0554.5 K09A11.1 T19B4.5 gen-1 ceh-16 cec-2 perm-2 txt-4 adt-2 srx-125 lnp-1 T04A11.4 tag-342 str-108 srpa-68 F53C3.3 Y19D10A.8 C04G6.2 C33E10.1 ZK616.8 srv-31 T05A10.6 srsx-10 flap-1
C47A4.3 nimk-1 F42C5.5 C54G4.2 H13N06.2 nhr-198 F55H2.5 ceh-100 C07A9.10 mocs-1 R07B1.9 W03B1.3 ser-3 elks-1 F43G6.4 snr-3 C56E10.3 Y34B4A.10 srh-279 nhr-99 F40E3.7 Y48G1C.11 C49A1.1 F59A3.8 F59A6.11
C40H1.9 B0554.4 dod-3 mltn-11 madd-2 D1044.5 nhr-100 srd-42 F55H12.7 F14B8.5 gana-1 ZK697.1 scp-1 atf-2 Y47D3A.1 jip-1 B0511.17 cbpl-1 mrps-34 Y105C5A.24 C18H7.11 srh-170 F57F5.3 Y7A5A.8 Y116A8C.43
C39B5.14 eea-1 Y68A4A.13 apc-11 srlf-9 E02A10.3 fbxb-59 cyp-13A7 T22B2.1 T13H5.1 D1081.6 set-17 tbb-6 nhr-281 F09A5.2 Y69A2AR.22 lgc-52 C50B8.4 gtr-1 C10A4.4 F21C10.13 Y71F9AL.11 K02B7.3 dhrs-4 etc-1
srt-34 gpa-2 epic-3 Y57G11C.1144 C46C11.4 ptb-1 nssp-37 lgc-29 npax-3 F43C11.5 F32A7.8 F37A4.5 sri-13 F25E2.3 hum-2 T03F6.10 abts-3 ZK105.6 far-5 cky-1 lelo-4 F28B1.9 T06D4.2 cyp-36A1 F36H1.3
clip-1 F11C1.7 C50E3.9 F43C11.8 anat-1 rpb-2 cyp-32B1 nhr-204 T03G11.10 eef-1A.2 F46F5.5 Y43C5A.4 clec-225 ify-1 aly-1 Y66H1A.5 nas-29 F36D1.13 crh-1 ctsa-3.2 glr-8 dhs-23 ZK262.2 bgnt-1.1 gtnt-32
idpp-5 Y57A10A.5 btb-14 K09B11.5 Y26D4A.21 pals-6 ndub-7 clec-217 F52D2.7 C45G9.2 F40G9.15 vab-1 T05A1.5 arrd-24 T22C1.5 Y54G2A.32 fbxb-95 cyn-9 tag-68 ZK1037.6 abf-1 wdr-37 tag-209 cfz-2 npr-16
ugt-15 Y56A3A.16 lnkn-1 F36H5.4 srg-69 T22F3.2 T13C5.3 F22G12.8 F49C12.2 cpr-3 ceh-6 frpr-2 fbxb-63 srt-3 frpr-18 his-14 D1054.5 ZK550.6 sri-46 nhr-226 F53E10.1 col-164 camt-1 K01A6.5 T20D4.13
mig-14 sdz-3 C41H7.2 clec-195 C02F12.9 dsc-4 lsd-1 acds-10 C06A6.4 chil-27 ins-12 inx-3 T16G1.18 C08B6.8 mpst-6 madf-6 Y66D12A.13 R08F11.1 K02A2.5 C36B1.6 T23F6.2 lpd-8 Y45F3A.9 Y43F8B.23 spe-55
hda-3 gpa-16 C24H10.3 idpb-1 rig-3 T28C12.6 F57B10.8 F28F9.2 ZK593.3 plc-3 sdz-15 mltn-6 C23H5.8 ZK250.2 pyk-1 C14B9.3 sdz-9 F10C2.5 clec-60 C07A9.5 Y45F10D.7 W02D9.8 Y6G8.16 ril-2 T05E7.1
crn-2 chhy-1 srh-88 acdh-11 dgk-1 rsp-8 msh-4 F41G4.5 ctn-1 his-10 K07G5.4 C18H7.12 F58E2.5 gar-3 srd-30 F14B6.3 rskn-2 mrpl-13 vha-4 spi-3 Y16B4A.2 acly-1 F28E10.1 srbc-24 ceh-9
H35N09.1 Y75B8A.7 F10E9.1 hlh-17 pigo-1 math-16 gst-8 str-144 fre-1 nog-1 sds-22 F46A8.6 piit-1 lim-9 timp-1 clc-27 R13H4.2 alh-9 nhr-21 F11C1.1 fbxa-189 lmtr-3 srg-33 K05C4.8 epg-8
fbxc-51 glr-10 K09E9.1 grd-8 snt-3 dhs-4 clec-34 cand-1 fbxb-68 str-81 ndrr-2 san-1 T02H6.9 plp-2 eps-8 prx-11 F35D2.1 Y65B4A.2 W08E3.4 srh-22 egl-44 str-221 ZC513.2 Y80D4G.1 zyx-1
phb-2 C04F12.7 ttr-47 srsx-28 Y64H9A.2 srd-33 kmo-1 tmyb-1 jud-4 acox-1.2 srv-6 F08G12.3 npr-34 T23B12.6 Y81G3A.4 D1086.19 T04D3.1 R144.11 ilys-2 pfk-1.1 arl-5 C31H1.1 spe-45 C33G8.13 T23H2.3
col-161 D2045.5 ipla-7 F09C12.2 egl-17 psf-1 col-110 srw-43 lec-1 sdz-21 Y22D7AL.13 ccb-2 sri-31 ced-10 viln-1 viro-2 oac-16 F58G1.9 clc-13 F19C7.8 acs-16 C02F4.4 F55G7.4 zipt-9 B0024.3
lips-2 ZK1248.5 srh-248 sru-21 npr-40 Y119C1B.1 apy-1 nhr-220 C32E8.1 his-41 fbxb-61 str-113 F40C5.1 rps-17 F41E7.6 F10G2.1 srbc-11 B0554.7 F46B3.7 C16C10.4 nrf-5 W04C9.6 lst-1 T13C5.10 fbxa-188
F58F9.3 F53F1.4 R04B5.1 ZK1240.11 Y41D4B.1 B0416.3 C56G2.4 T10B10.4 vps-13D Y57G11C.46 Y73C8C.4 dig-1 B0205.14 C39B10.4 sra-3 gpr-1 F40G12.2 C29F5.8 pbs-6 T10B5.8 F08D12.12 C16C10.8 Y73B6BL.28 gsto-1 F59E12.3
fzr-1 nhr-79 F37A8.1 srp-3 C07H4.1 F43G6.8 F57C12.2 his-18 sri-54 Y49G5A.1 ttr-58 coa-6 ZC317.7 fbxa-144 T25F10.4 mec-18 rad-51 irg-8 T28A11.16 F21C10.4 T10H10.2 lag-2 C06B8.3 dop-2 snx-27
clec-183 otpl-2 nssp-61 C33A12.4 K12D12.5 srx-90 D1005.6 phat-7 F36A2.10 srlf-17 micu-3 aqp-6 str-153 irld-45 K02B12.6 F47B10.5 sss-1 gtnt-31 F49C12.12 fipr-3 sre-15 D2092.10 T07D4.2 C28G1.2 H27M09.5
C24H11.1 Y38F2AR.12 F16B12.7 F21E9.6 F14B8.6 M151.1 gcs-1 C38D4.7 tbx-2 F14F3.4 ZK1055.5 T08G5.1 bcf-1 lgc-21 ZK354.2 pals-1 nhr-15 slcr-46.3 C45G9.6 Y39A3CL.4 zipt-3 pmp-1 gtnt-4 ser-2 fkb-2
K09H9.8 H37A05.4 src-2 R05H5.3 srx-32 clec-107 C06H5.8 daf-8 sre-48 col-122 R13H7.2 C33E10.8 tftc-3 F16G10.11 nit-1 ZC513.14 cpg-23 parn-1 Y106G6D.4 C10A4.3 gad-1 memo-1 srlf-35 ins-36 tag-329
oac-43 fbxa-92 srw-36 F59D6.1 msp-40 lsy-27 pro-1 B0410.3 lron-7 Y106G6E.8 gpx-6 K08E4.3 nhr-162 F25H8.2 F02A9.1 C07G1.6 C17H12.11 stn-2 M05D6.1 fipr-11 T04C10.3 Y17D7B.3 txt-1 polq-1 srd-54
ncs-6 W05H9.2 sax-7 Y9C9A.8 lact-4 C07A4.2 cysl-4 Y6B3B.3 R05C11.4 W07G4.2 C05C10.8 meg-4 sup-46 str-150 K08D8.3 math-49 T20D3.11 elo-6 spp-3 C12D5.4 srbc-2 spe-9 dct-17 C15B12.9 sup-12
slc-17.8 gtnt-35 M03F4.4 C33D9.6 mcd-1 W02H5.8 K09F6.6 josd-1 lap-1 ZK105.8 M7.8 K01A2.9 sra-6 glam-4 ZK546.7 F47B8.14 F20E11.5 srg-32 Y71H2AM.11 rdy-2 str-141 T05A7.7 oac-14 F49D11.6 M04C7.3
F40G12.5 ZK896.4 K01D12.9 bli-1 fipr-16 vab-3 T13G4.7 T08G5.3 pkc-1 Y39F10C.3 K03H1.11 C08B6.14 acr-5 nbet-1 lgc-35 cyp-33C6 pqn-16 Y37E3.19 unc-78 F45E10.2 srx-111 F35F10.6 F55G1.1 xpa-1 best-24
cdh-9 fbxc-42 shq-1 daf-15 sri-65 srx-68 F49C5.7 unc-23 Y39F10A.3 F30F8.1 oac-21 rab-11.1 srbc-82 fdr-1 Y53F4B.19 elo-7 C05B5.16 ZK177.9 clec-72 C10C5.4 ifas-2 rbm-12 marc-4 C02F12.5 T24H10.1
F46A8.8 ZK938.3 lgg-3 clec-144 srx-23 D1054.8 Y55F3AM.5 pes-5 M199.9 suex-1 ugt-61 fbxa-125 F58F6.3 Y82E9BR.17 cal-3 glct-1 F36D4.5 Y113G7B.27 acr-23 R09H10.5 kvs-2 Y79H2A.2 R144.13 nhr-159 ric-8
R08D7.7 fipr-10 rips-1 C14A4.6 shc-3 grl-4 cyp-25A5 Y47G6A.15 Y75B12B.10 madf-11 alkb-1 rsks-1 aat-2 dod-22 unc-80 gcy-31 ncl-1 mps-3 kbp-2 Y45F10D.16 F58F9.10 col-119 gcy-23 pat-2 acr-15
Y39A1A.24 T24A6.17 tag-97 T10D4.7 fbxb-38 F39H2.3 T02H6.3 dbn-1 C04B4.1 nhr-59 Y57A10C.11 lpl-1 srxa-1 srw-58 mca-3 ZK1320.7 pqn-79 ncx-8 fip-5 moc-2 lgc-20 rpl-11.1 F43C11.11 frm-8 F22E5.17
fbxb-35 B0511.11 dpy-5 nlp-25 mnp-1 Y5H2A.1 nhr-206 htas-1 F07F6.1 C40A11.7 srbc-3 C14A4.13 Y41G9A.5 C25G6.3 Y48E1B.3 Y82E9BR.20 set-9 ilkp-1 C29G2.2 kcnl-1 C14A11.2 clc-14 wshc-5 Y4C6A.3 C05C10.7
M04D5.3 wts-1 srh-290 D1086.18 C44B12.9 R10E4.1 jun-1 tomm-7 tric-1B.1 C04G2.5 F35E2.8 srw-88 galt-1 T03G11.9 pqn-63 T26A8.4 T24D5.1 citk-1 F11A5.13 T22C8.3 acp-7 T13F3.6 nhr-137 K04F1.1 F14F9.3
hif-1 mex-5 nmy-3 F53A10.2 fbxb-97 21ur-12337 dcs-1 ZC196.5 C49C8.2 Y22D7AL.15 cytb-5.1 pos-1 nlp-30 tlk-1 sra-28 C54D2.6 src-1 Y73B3A.21 C27H5.2 F35E2.1 ZK54.3 F37D6.3 nlp-23 iscu-1 daf-42
unc-58 srh-183 spt-16 C46E10.9 T10B11.5 Y116F11B.2 F32B5.1 Y116A8A.6 fau-1 unc-3 srt-67 kin-16 leo-1 cyp-13A6 fis-1 Y52B11A.20 Y50E8A.2 fbxa-22 ztf-9 B0207.5 dvc-1 clec-98 zyg-1 F07B7.1 hpx-2
ZK512.1 K02E7.7 F41E6.15 slc-36.5 pqn-70 pvf-1 cct-5 ZK1320.3 ZK262.19 K09F5.1 cpg-1 bath-40 srh-236 srt-1 F46B6.5 clec-141 C47E12.11 abts-2 D2096.11 srh-27 F58A6.9 F20D6.5 prdx-2 C46C2.6 ent-6
pitr-5 F26E4.2 oig-4 F42G2.7 srg-8 C55C3.3 ctsa-2 tag-77 F42F12.4 orai-1 dat-1 T03F7.7 dapk-1 gipc-2 cror-2 math-38 F32E10.8 chpf-2 E02H9.4 B0336.7 Y6G8.2 C06A12.8 tin-13 B0294.1 frpr-13
Y11D7A.3 aap-1 mog-5 Y71G12B.22 K08F9.4 ubxn-5 bgnt-1.5 C26E6.1 mpc-2 set-14 klp-7 F18E3.11 rabr-3 nud-2 cyk-3 sre-24 meg-2 fbxa-213 ZC15.3 C10G11.8 smr-1 T22C8.6 F35C11.3 nhr-105 C50A2.3
M04D8.5 F46G11.2 Y53F4B.1 K05F1.10 F42C5.3 Y42G9A.2 F13B12.1 F49H6.12 F55H12.2 gcy-28 inx-17 tbc-7 Y53F4B.51 C09B9.7 cest-25 ckr-1 nsph-3.1 Y22D7AR.14 srbc-49 ife-5 Y41D4A.3 sdz-31 C06E2.5 F41E7.9 C05E4.15
swan-2 hpo-18 Y54G2A.24 ZC204.6 gcn-2 fbl-1 C35A5.6 F26D11.1 F16G10.10 rpl-31 F39E9.6 cyp-25A3 F08G2.7 trmt-6 irld-47 F53B6.7 M04D8.4 C36C5.4 eri-1 srg-11 C25E10.13 clec-255 T25B2.4 nspg-7.2 sri-77
Y55B1BR.5 str-71 rga-4 twk-40 C08B6.2 nhr-154 Y7A5A.3 nssp-14 C36H8.1 ZK512.8 C28D4.7 dap-3 spp-30 ZK1290.15 csn-4 nhr-227 lin-32 srlf-34 srj-49 spch-3 cosa-1 ape-1 ttr-31 Y116A8C.467 sri-16
C07A9.12 F59B2.9 iffb-1 F15E6.3 abhd-11.1 clp-4 mspn-1 T22D1.6 clh-6 fbxa-50 R11D1.4 drp-1 R12C12.7 B0034.2 rpl-8 ZK909.3 F54D11.3 T16G12.6 Y2H9A.4 apc-2 srt-33 str-226 C26B9.7 sre-30 F10G7.6
F42H11.1 twk-48 nhr-202 srr-4 K10D11.5 T22D1.2 bus-28 srg-50 nhr-120 F38A5.8 F46F2.5 txl-1 Y106G6A.4 clc-32 tdrd-3 vet-2 trxr-2 F55A3.2 scl-6 ZK1086.3 F57G9.7 eif-2Bgamma dpl-1 usp-46 oac-44
fbxb-88 spat-2 rps-21 xbx-9 acl-1 nstp-1 vha-18 ins-31 ctsa-3.1 ceh-93 F25H2.7 C01B4.6 F48E3.2 ntr-2 cepr-104.3 K07F5.8 C45G3.4 clec-111 F46B3.23 sri-37 R144.6 F32H2.6 sel-12 cyp-29A2 amt-4
ucr-2.1 C25F9.8 neg-1 nas-37 srh-57 C47E8.1 clc-26 fbxa-220 F26C11.4 paml-2 cht-6 F20E11.17 srh-1 Y36E3A.2 srg-1 T07F10.5 C33G8.2 aco-1 T16G1.4 srd-75 F53B1.8 Y40B1A.2 Y73F4A.2 msp-79 uggt-2
nlp-82 F32H5.1 octr-1 R09H10.6 skr-5 F26B1.5 fbxa-54 fbxb-67 K07A1.3 pqn-15 F59C6.18 dct-7 T06D8.9 srg-37 nspa-8 srbc-71 nhr-192 EGAP5.1 K10G6.9 cest-35.1 gtnt-14 F48E3.6 anmt-3 srlf-6 ssna-1
hpl-1 rde-1 K07A1.1 C11H1.9 nlp-39 ZK666.15 E04F6.8 K03B4.2 rpl-29 sru-27 drag-1 C07H6.2 K04C2.3 unc-6 fecl-1 F19G12.11 mvb-12 ZK1307.9 let-413 unc-15 ceh-49 msp-19 F49F1.5 ZK622.1 T05C12.11
daf-11 T22F3.12 irld-16 ZK909.7 rpa-1 F55H2.8 ptr-15 F47D12.9 fbxa-209 Y47G6A.21 D1037.1 Y61A9LA.12 tpra-1 mec-15 ztf-1 nlp-70 ugt-52 F59A3.13 exos-9 clec-42 clec-246 best-19 fbxc-28 R01H2.2 seu-1
str-154 Y22D7AL.11 lipl-7 cyp-33C4 msra-1 brd-1 Y54G11A.4 dbd-5 istr-1 clec-199 argk-1 F56H1.10 rps-4 K08E7.4 C18E9.5 Y46D2A.1 Y43F8C.6 apx-1 pbs-3 etfm-1 F09G2.2 ari-1.1 cpx-1 dnc-3 thn-5
W01C9.1 C02F5.13 C33A12.19 adal-1 C49H3.16 ugt-20 F07C6.2 sike-1 srsx-30 EEED8.3 F47B10.9 srh-5 twk-33 mef-2 his-52 ins-21 rps-11 srx-55 ZK596.2 T07H3.7 ncs-3 nep-17 math-22 ZK1058.3 F10E7.1
unc-108 C56E6.9 C06H2.7 srg-21 col-131 btb-17 mam-4 aly-3 C30G4.7 glb-5 drh-1 T19B10.5 srsx-36 Y34D9A.8 srt-35 C45G7.4 K07A1.4 spig-10 nhr-237 mpz-4 B0228.9 F58F9.1 mltn-2 mfsd-12 Y49E10.4
Y6G8.5 capa-1 fkh-5 H25P06.5 dcr-1 pid-2 wht-4 ZK354.9 R11A5.3 acox-3 sri-26 vha-16 dyn-1 fig-1 nssp-73 F41B5.12 Y55D5A.2 F21C3.6 T04F8.7 taf-7.1 txt-18 AC8.11 Y41G9A.10 vhp-1 R166.2
mmcm-1 K10F12.6 unc-120 pdha-1 rpn-6.2 F10D2.10 H06I04.6 C06C6.1 F59D12.3 C04H5.1 popl-1 Y71F9AL.8 unc-13 chmp-7 pole-2 T06F4.3 nhr-62 srab-8 inx-11 cpg-24 T22D1.17 Y38E10A.28 cutl-12 T24D1.2 C25G4.8
gyg-1 imp-2 F53H1.3 Y102A5C.27 aph-1 W10G11.1 fbxc-5 tsn-1 hpo-13 catp-8 nhr-85 W03A5.1 fbxb-83 ints-8 str-160 C02B8.12 R04E5.8 marb-1 C18D4.4 kin-15 C46C2.2 ent-1 math-5 prx-1 clec-250
mys-4 Y39E4A.1 mma-1 chil-8 slc-46A C39D10.7 sru-36 F35F10.5 lpr-2 dmd-10 his-9 D1025.1 tgs-1 C06A6.7 F39G3.4 Y46E12BR.1 C12D12.4 ZC581.3 C14E2.11 C17H12.8 ruvb-2 F58D5.2 hasp-2 ZK1240.6 ckb-2
gly-6 anoh-2 svh-1 ift-20 srj-32 C17B7.14 rpl-9 T12B3.2 Y17G7B.17 nhr-1 T05E12.6 K04C2.7 F53E10.5 ifb-1 Y45G12C.1 ZK669.3 Y54F10AR.1 idpb-4 C31G12.3 hrpk-1 csp-2 ben-1 deps-1 moag-4 nspg-13
ZK1225.2 R12E2.11 gei-1 ZK662.2 adt-3 R74.8 D1081.5 C56G3.2 ndx-7 dzpr-1 hsp-3 his-55 unc-62 ZK783.3 fbxb-30 sma-1 tni-3 C03H5.6 str-162 F58E6.5 F07C6.3 clec-153 ZK228.4 F08B4.3 Y105E8A.14
Y47D3B.12 pqn-20 fbxa-35 C52B11.4 T05G5.1 che-14 enri-2 cisd-1 cdk-1 Y41C4A.8 arx-3 T06G6.5 dhs-14 syp-6 ZC434.10 R01E6.2 swsn-9 C05C12.5 F56D6.8 K08B12.1 R03C1.1 sem-5 ins-27 sri-60 aph-2
ZK1290.1 F53C3.6 JC8.7 C49C3.20 rexd-1 F35H8.1 miga-1 C35D10.10 C45B11.2 T19H12.2 nhr-94 F45E4.18 F38A5.6 F40C5.2 B0361.11 sra-21 nas-18 swt-2 ztf-17 unc-61 tbx-32 K08B12.3 rsp-5 F35A5.2 F17E9.16
set-25 rpn-5 jmjd-3.1 F13A7.11 srw-29 C30H6.9 K03B4.9 clec-3 sqrd-1 best-13 srxa-6 hsb-1 R52.4 cyp-13A1 nhr-20 K05G3.2 tag-273 rnf-121 Y37D8A.4 tin-9.1 C52D10.3 his-4 K06H7.2 cye-1 K08D9.4
cdkl-1 Y9C2UA.2 prx-2 ZK546.2 lcmt-1 fbxa-113 F20A1.8 gck-2 sru-26 abhd-3.1 Y48G8AL.12 srt-15 ZK673.11 mec-1 fbxa-28 T19A6.1 F58G1.8 F56D5.6 nssp-58 glo-1 H12D21.9 C45H4.13 R13H4.5 tyr-2 cal-2
flp-6 ttr-32 K01B6.4 C15C6.2 T02G6.7 srbc-83 patr-1 mapk-15 mec-9 Y113G7A.14 glh-3 R09E10.2 svct-1 Y111B2A.21 ZK666.12 F58F9.4 unc-96 F37C4.6 ttll-4 E04F6.10 C55C3.6 tiar-1 dhs-20 Y46E12A.2 yars-1
fbf-2 fbxa-128 C17F4.8 Y71A12B.11 F45E12.5 epg-3 F42D1.4 tmem-39 pmp-3 R53.8 oac-10 nhr-252 F21E9.2 F38B7.2 trmt-10C.1 adm-4 cfim-2 srh-293 ugt-40 Y45G5AM.7 cyn-5 col-64 unc-89 F54C4.4 rsef-1
sur-2 rle-1 his-64 B0250.8 Y57G7A.8 Y11D7A.8 R10E11.5 F49H6.17 R08C7.8 C17C3.2 C30H6.8 F08G2.5 etfa-1 set-5 ima-1 pkg-2 clec-206 hcp-2 W05B10.3 rpt-4 C30F12.5 apm-3 F01F1.14 lurp-2 smrd-1
blos-8 fut-3 F59D12.2 ZC247.1 C01G6.9 T05H4.15 swt-1 sir-2.3 unc-52 Y62F5A.10 his-7 nhr-41 msrp-2 ZK105.3 B0432.6 cdgs-1 col-142 odr-1 R144.3 C18H9.6 srh-140 fbxa-71 F01G10.6 srt-72 tbc-16
noah-2 mks-5 R02D5.1 sre-8 clec-140 mltn-12 Y53G8AL.1 ser-7 nlp-2 C01G5.4 sulp-2 T07D1.5 cutl-2 F21F3.2 abcf-3 nssp-12 grd-13 vnut-1 F55A4.3 ugt-29 asb-2 K07F5.12 calm-1 srx-59 F11C1.10
K09H11.10 Y48G8AL.15 C34E11.2 C54D10.10 efl-1 F09B9.4 srd-4 R12E2.7 str-248 lmd-3 C09G1.4 uev-2 R04F11.3 Y97E10AR.4 srh-250 T22F7.3 clec-71 K01D12.10 srz-61 K07C5.2 saeg-2 F49F1.11 dhs-15 F31F4.17 F54H12.4
Y105E8A.32 fbxb-77 ire-1 F47F6.4 C18D1.2 sri-39 lido-13 F09C6.10 F22F7.7 xbx-1 W09G12.8 F42C5.4 pot-3 Y41C4A.22 srh-169 T19C3.4 ZC84.6 C32A9.1 F21G4.3 srh-139 F10B5.2 C34D4.2 F31D5.2 C47E8.9 rgs-7
nhr-178 arc-1 T22F3.10 sru-6 R04F11.5 ceh-41 srd-72 sma-5 Y57G11B.6 egl-9 B0478.3 R07G3.7 C34D10.1 irld-32 C54G4.3 K01D12.8 F59A3.7 F14D7.1 T26C12.3 clec-15 tbx-41 srx-5 Y54C5A.1 C16H3.3 zhp-1
gst-6 fbxa-9 srz-29 nuo-6 C54G6.2 C04A2.15 mes-1 his-22 aqp-8 lact-2 ttbk-4 klp-16 T08G3.11 col-65 clh-2 mec-6 F44D12.10 sdc-1 T22B2.3 dylt-2 Y67H2A.7 Y46C8AL.11 F32B5.6 col-81 Y73F8A.22
T06E6.10 ttr-37 K08D10.10 C02F4.5 mltn-5 Y116A8B.1 C02B10.3 K07C11.8 eyg-1 cror-1 fbxb-90 nlp-19 clik-3 Y45G12C.3 Y57A10A.4 F44E5.2 fbxa-61 fbxb-16 T10B5.4 W02D7.12 nssp-75 gly-5 F35E8.9 K07E8.6 coq-5
micu-1 ncam-1 F47B7.3 str-230 ppk-1 ZC477.7 Y17G9A.4 srf-5 rsy-1 F21D5.3 C14C11.7 tps-1 M153.3 nhr-172 T26A5.2 nlp-15 tat-4 cox-15 srh-52 nspb-12 F37C4.5 srw-134 W02D9.9 F19H6.6 R08E5.1
F32H2.7 cey-1 fmo-3 str-7 F59B1.8 R02F2.6 Y32B12A.5 dnj-2 F32A5.8 W05B10.6 mtl-1 tre-5 cyp-25A2 C37A2.8 C28C12.12 C14H10.3 grl-19 clec-68 T09B4.7 srh-171 C52E2.3 ztf-20 shc-1 Y47G6A.31 msp-77
cal-7 F47F2.2 cdr-1 clec-219 F25H2.3 Y75B12A.2 nhr-163 srg-34 nstp-3 C48E7.1 gst-2 F48C1.9 Y39A1A.18 T09B4.8 F25H5.8 C17D12.9 efk-1 nhr-27 C50E3.11 spe-5 pri-2 ZK1010.8 F22B3.5 mlt-9 Y80D3A.16
spp-20 C13C4.6 cutc-1 col-148 C25A11.10 rpl-12 dph-6 arle-14 E04D5.4 W03D8.7 F14H12.7 F44D12.19 Y66D12A.1 B0393.5 csr-1 vrk-1 fbxb-13 npp-27 Y106G6E.4 srv-28 best-23 C17C3.9 Y64G10A.7 F14H12.3 C39F7.5
spig-11 F20G2.6 cyp-35B3 fars-1 F10G8.9 Y48B6A.10 ubql-1 ZK418.10 Y52B11A.19 T09D3.3 dop-1 F21C10.5 R02F11.3 F46C5.1 F46C5.6 F38B2.2 skr-3 F56C3.9 lron-14 sor-1 C41G6.16 str-38 ZK1251.3 ilc-17.1 ZC455.1
F31F4.1 lipl-4 F07A11.1 gvd-1 pgp-1 C28A5.2 fbxa-106 cyn-3 C16D6.3 srx-18 btb-8 Y46D2A.3 F53H4.2 Y71H2AM.25 emc-6 rpl-27 lin-65 gfi-2 T26C5.2 srbc-42 srh-67 F38E1.6 nspb-4 F36D1.14 sknr-1
acdh-9 ZC317.6 pfut-1 cest-29 srv-30 Y106G6D.3 pax-2 E02C12.9 Y51A2B.6 ard-1 Y47D7A.6 T09E11.10 fbxa-60 sqv-1 fbxl-4 fbxb-54 ZK185.4 agmo-1 smn-1 F49H6.5 twk-18 F37C12.14 ZK418.11 dpy-10 F01G10.4
T03F7.5 ZK1053.4 gst-35 K08F4.5 T24A6.16 K04B12.2 acaa-2 ctf-8 F59H6.14 mom-1 W09D6.1 srh-74 str-93 ceh-31 K07E8.1 Y52E8A.6 asic-1 rpl-6 W09B6.4 srg-14 inx-13 srh-190 ttr-35 srm-4 alg-5
snf-5 C34C12.7 abhd-5.2 ads-1 Y69A2AR.24 F59B2.3 fkb-1 F48A9.2 prp-39 T09F3.5 clec-55 W02B12.12 srz-104 K04F10.7 osm-8 clec-36 inx-1 F08F3.8 T20D4.3 sumv-2 rps-15 F30H5.5 flp-22 nspd-10 srh-299
srz-74 rip-1 Y110A2AL.2 sru-12 F46B3.1 hrg-7 T09D3.9 lst-2 F07F6.2 C31C9.7 scav-2 ZK484.3 F53C3.1 frpr-5 rme-8 C55A6.12 Y37E11B.7 Y41D4B.15 clec-182 T21H3.1 C05D12.7 dpyd-1 T16G1.13 Y58A7A.1 ZC13.10
T25D10.1 K02E10.5 Y54E2A.10 Y71A12B.24 kin-26 nhr-210 Y18D10A.26 F35C11.2 T20D3.6 C12D5.10 pqn-76 C26C6.9 sinh-1 mks-6 Y65B4BL.3 ZC449.1 Y55F3C.4 Y39G10AR.16 hop-1 sacy-1 F52E1.17 F26F4.6 poml-1 F20D1.3 gpx-8
F55C9.5 T11F9.14 alh-11 K02D3.2 pgk-1 col-99 K07F5.17 E03H4.8 str-238 srx-13 frpr-19 K08F4.3 ugt-10 eng-1 unc-22 C29F9.2 ugt-60 F32D1.7 acr-14 F43C1.7 C17B7.12 T23D5.8 pals-37 smg-1 tat-5
nhr-229 slc-25A32 sel-7 Y38A10A.11 scl-17 F52H2.15 M01B2.12 W04A8.2 gpa-9 acr-18 col-53 R11G11.3 gpa-10 Y102A5C.4 sfxn-1.5 T24C4.2 gmap-1 rrf-2 spig-7 F14D2.15 R02D3.8 C41H7.9 F53E4.1 nhr-8 fbxa-10
hecw-1 pgp-7 fbxa-53 F59A7.11 suds-3 C30H6.12 pros-1 K02F3.12 F14H3.9 Y75B12B.1 srh-275 Y38E10A.9 fbxc-14 T20D4.7 tph-1 abu-11 aakg-2 str-89 F40G12.4 ptr-19 cyp-13B1 srbc-25 srh-111 lron-1 T09E11.3
nuo-2 fbxa-51 F22F1.3 F58G6.7 C17B7.4 col-176 ZC443.4 fln-1 atf-8 gtnt-1 C11H1.7 fbxb-5 ugt-42 zipt-1 ZK1321.4 Y50D4B.7 srd-73 fbxb-14 F09E5.8 Y54G2A.44 F26C11.3 F29C6.1 srz-38 vig-1 R10D12.7
swt-6 btb-11 lgc-41 C24D10.2 stg-2 W09C2.8 srp-1 flp-21 F35H10.5 W08G11.1 scl-9 vha-10 ZK616.5 C14C6.5 srx-74 Y53H1C.3 sri-51 F40H3.1 faxc-1 C29E4.14 lips-5 F23C8.8 nhr-16 F16G10.9 usp-4
R13D11.3 srz-24 nhr-186 vha-19 K03C7.3 ZC487.3 srt-64 egl-26 C14C10.2 mrpl-58 ekl-5 fbxb-87 twk-14 T07F10.3 cTel3X.1 F20B6.6 gst-30 gfrl-1 dlc-1 Y94H6A.3 ZC373.5 T20G5.9 B0222.5 msp-78 str-136
